GO term: establishment of protein localization to chromatin
Species: Dictyostelium discoideum
Database: Gene Ontology annotations
Description: The directed movement of a protein to a part of a chromosome that is organized into chromatin.
Identifier: GO:0071169
Synonyms: establishment of protein localisation to chromatin
Parent terms: is a establishment of protein localization to chromosome
Aspect: biological process
Evidence codes: IBA biological aspect of ancestor

Genes annotated directly (2):
- DDB_G0274275 (hypothetical protein): involved in, IBA
- DDB_G0283099 (HEAT repeat-containing protein): involved in, IBA
